Kinase: STK38L (serine/threonine kinase 38 like)
Species: Homo sapiens
Database: KEA3, Cheng.KSIN library
Content: kinase-substrate interactions compiled by Cheng and colleagues

Substrates (6):
- CTTN (cortactin)
- EIF4B (eukaryotic translation initiation factor 4B)
- FGR (FGR proto-oncogene, Src family tyrosine kinase)
- MLX (MAX dimerization protein MLX)
- NUAK1 (NUAK family kinase 1)
- PRKCD (protein kinase C delta)
